Organism: Mus musculus
Source: Gene Ontology annotations
Aspect: biological process
Further genes annotated only to more specific terms: 957
Evidence codes: IEA electronic annotation; IGI genetic interaction; IMP mutant phenotype

Genes annotated directly (22):
- Bmp4 (bone morphogenetic protein 4): acts upstream of or within, IGI with Nog (results in formation of esophagus) PMID:16916379; IGI with Nog (results in formation of trachea) PMID:16916379
- Bmp7 (bone morphogenetic protein 7): acts upstream of or within, IMP (results in formation of lens pit) PMID:10049573; IMP (results in formation of optic fissure) PMID:16854970; IMP (results in formation of optic disc) PMID:16854970; IMP (results in formation of urethra of male) PMID:17878916
- Dlx5 (distal-less homeobox 5): acts upstream of or within, IGI with Dlx6 (results in formation of urethra of male) PMID:17878916
- Dlx6 (distal-less homeobox 6): acts upstream of or within, IGI with Dlx5 (results in formation of urethra of male) PMID:17878916
- Foxa1 (forkhead box A1): acts upstream of or within, IGI with Foxa2 (results in formation of nucleus pulposus) PMID:23383217
- Foxa2 (forkhead box A2): acts upstream of or within, IGI with Lhx1 (results in formation of primitive streak) PMID:10498685; IGI with Foxa1 (results in formation of nucleus pulposus) PMID:23383217
- Gata3 (GATA binding protein 3): acts upstream of or within, IMP (results in formation of nephric duct) PMID:16319112
- Gli2 (GLI-Kruppel family member GLI2): acts upstream of or within, IGI with Gli3 (results in formation of trachea) PMID:9731531
- Gli3 (GLI-Kruppel family member GLI3): acts upstream of or within, IGI with Gli2 (results in formation of trachea) PMID:9731531
- Grb2 (growth factor receptor bound protein 2): acts upstream of or within, IMP (results in formation of 2nd branchial arch) PMID:11369229
- Hoxa1 (homeobox A1): acts upstream of or within, IGI with Hoxb1 (results in formation of 2nd branchial arch) PMID:10529420
- Hoxb1 (homeobox B1): acts upstream of or within, IGI with Hoxa1 (results in formation of 2nd branchial arch) PMID:10529420
- Lhx1 (LIM homeobox protein 1): acts upstream of or within, IGI with Foxa2 (results in formation of primitive streak) PMID:10498685; IMP (results in formation of nephric duct) PMID:15930111
- Lhx2 (LIM homeobox protein 2): acts upstream of or within, IMP (results in formation of cerebral cortex) PMID:11719201
- Nkx2-1 (NK2 homeobox 1): acts upstream of or within, IMP (results in formation of trachea) PMID:17522155
- Nodal (nodal growth differentiation factor): acts upstream of or within, IMP (results in formation of primitive streak) PMID:7924997
- Nog (noggin): acts upstream of or within, IGI with Bmp4 (results in formation of esophagus) PMID:16916379; IGI with Bmp4 (results in formation of trachea) PMID:16916379; IMP (results in formation of esophagus) PMID:16916379; IMP (results in formation of trachea) PMID:16916379
- Shh (sonic hedgehog signaling molecule): acts upstream of or within, IMP (results in formation of trachea) PMID:9768363
- Sox2 (SRY (sex determining region Y)-box 2): acts upstream of or within, IMP (results in formation of esophagus) PMID:17522155; IMP (results in formation of primitive streak) PMID:9851841
- Tbx18 (T-box18): acts upstream of or within, IMP (results in formation of sinoatrial node) PMID:19096026
- Trp63 (transformation related protein 63): acts upstream of or within, IMP (results in formation of urethra of male) PMID:17878916
- Wnt3 (WNT family member 3): acts upstream of or within, IMP (results in formation of primitive streak) PMID:10431240

Genes annotated directly: involved in, IEA (11):
- Adgrg1 (adhesion G protein-coupled receptor G1)
- Efnb2 (ephrin B2)
- Fat3 (FAT atypical cadherin 3)
- Hey1 (hairy/enhancer-of-split related with YRPW motif 1)
- Hey2 (hairy/enhancer-of-split related with YRPW motif 2)
- Heyl (hairy/enhancer-of-split related with YRPW motif-like)
- Lrp6 (low density lipoprotein receptor-related protein 6)
- Mmp2 (matrix metallopeptidase 2)
- Prox1 (prospero homeobox 1)
- Prox2 (prospero homeobox 2)
- Tcap (titin-cap)

GO term: anatomical structure formation involved in morphogenesis
The developmental process pertaining to the initial formation of an anatomical structure from unspecified parts. This process begins with the specific processes that contribute to the appearance of the discrete structure and ends when the structural rudiment is recognizable. An anatomical structure is any biological entity that occupies space and is distinguished from its surroundings. Anatomical structures can be macroscopic such as a carpel, or microscopic such as an acrosome.
Identifier: GO:0048646
Synonyms: formation of an anatomical structure involved in morphogenesis
Parent terms: is a developmental process; part of anatomical structure morphogenesis
Child terms with annotated genes: angiogenesis (291); formation of primary germ layer (118); somitogenesis (71); blastocyst formation (60); neural fold formation (9); lymphangiogenesis (16); germinal center formation (8); heart valve formation (15); cardiac chamber formation (12); endocardial cushion formation (25); optic cup formation involved in camera-type eye development (1); cellularization (3); retina layer formation (25); cellular component assembly involved in morphogenesis (147); notochord formation (5); neural crest formation (14); prechordal plate formation (1); neural fold elevation formation (3); floor plate formation (3); roof plate formation (1); central nervous system formation (2); hindbrain formation (1); cerebellum formation (1); rhombomere formation (1); cranial nerve formation (10); cerebellar granular layer formation (13); cerebellar molecular layer formation (1); cerebellar Purkinje cell layer formation (20); cerebellar cortex formation (36); layer formation in cerebral cortex (17); neural plate formation (1); platelet formation (22); otolith formation (2); tube formation (182); adrenal cortex formation (2); tendon formation (3); animal organ formation (42); formation of anatomical boundary (7); Spemann organizer formation (4); limb bud formation (9); endocardium formation (4); trabecula formation (25); lung lobe formation (1); mammary gland formation (8); mammary gland bud formation (2); nipple sheath formation (1); submandibular salivary gland formation (1); ectodermal placode formation (15); embryonic camera-type eye formation (11); fungiform papilla formation (4); kidney rudiment formation (3); renal vesicle formation (6); renal capsule formation (1); primitive streak formation (12); amelogenesis (28); dentinogenesis (6); angiogenic sprout fusion (1); morula formation (3); tracheoesophageal septum formation (1)
